Organism: Mus musculus
Source: miEAA, miRPathDB GO Biological process mature

microRNAs (3):
- mmu-miR-1897-5p
- mmu-miR-378b
- mmu-miR-211-5p

microRNA set: membrane tubulation
